PXMP4
Homo sapiens, miEAA, NPInter mature

microRNAs (10):
hsa-miR-143-3p hsa-miR-346 hsa-miR-370-3p hsa-miR-4458 hsa-miR-4500 hsa-miR-4770 hsa-miR-516a-3p hsa-miR-516b-3p hsa-miR-6088 hsa-miR-98-5p
